GO term: SNAP receptor activity
Species: Aspergillus nidulans FGSC A4
Database: Gene Ontology annotations
Description: Acting as a marker to identify a membrane and interacting selectively with one or more SNAREs on another membrane to mediate membrane fusion.
Identifier: GO:0005484
Synonyms: SNARE
Parent terms: is a protein-macromolecule adaptor activity; part of fusogenic activity
Aspect: molecular function
Evidence codes: IBA biological aspect of ancestor; IEA electronic annotation

Genes annotated directly (1):
- ANIA_05127 (SNARE domain- containing protein): enables, IEA

Genes annotated directly: enables, IBA; IEA (4):
- ANIA_01973 (v-SNARE protein VTI1)
- ANIA_08488 (palmitoyltransferase YKT6)
- tlgB (syntaxin-like protein tlgB)
- ANIA_04416 (SNAP receptor PEP12)

Genes annotated directly: enables, IBA (9):
ANIA_00571, ANIA_00650, ANIA_01229, ANIA_02169, ANIA_02419, ANIA_04551, ANIA_06047, ANIA_08769, ANIA_09526
